negative regulation of histone methylation
Homo sapiens, Harmonizome dataset GO Biological Process Annotations 2015

Any process that stops, prevents, or reduces the frequency, rate or extent of the covalent addition of methyl groups to histones. (Gene Ontology, GO_0031061)

Link: http://amigo.geneontology.org/amigo/term/GO:0031061
Set type: biological process

Genes (13):
MECP2 MTF2 PHF1 DNMT1 PAX5 KDM1A MACROH2A1 JARID2 BRCA1 KDM3A SUPT6H BCOR DNMT3B
